GO term: kinetochore assembly
Species: Danio rerio
Database: Gene Ontology annotations
Description: The aggregation, arrangement and bonding together of a set of components to form the kinetochore, a multisubunit complex that is located at the centromeric region of DNA and provides an attachment point for the spindle microtubules.
Identifier: GO:0051382
Parent terms: is a kinetochore organization; is a protein-containing complex assembly; is a membraneless organelle assembly
Child terms with annotated genes: CENP-A containing chromatin assembly (5); protein localization to kinetochore involved in kinetochore assembly (1)
Aspect: biological process
Evidence codes: IBA biological aspect of ancestor; IEA electronic annotation

Genes annotated directly (1):
- si:ch211-161h7.4 (si:ch211-161h7.4): involved in, IEA; IBA

Genes annotated directly: involved in, IEA (5):
cenpt, cenpo, cenpw, cenpk, cenpx

Further genes annotated to more specific terms (6):
cenpi, cenpp, itgb3bp, kntc1, nasp, oip5
